# Removal of aminoterminal propeptides from gamma-carboxylated proteins

Organism: Homo sapiens
Source: Harmonizome dataset Reactome Pathways
Set type: pathway
Association: protein-pathway associations from curated pathways
Measurement: association by literature curation

Genes (9):
F10, F2, F7, F9, FURIN, GAS6, PROC, PROS1, PROZ

Link: http://www.reactome.org/PathwayBrowser/#/R-HSA-159782
